Organism: Homo sapiens
Source: Harmonizome dataset GO Molecular Function Annotations 2023
Set type: molecular function
Association: gene-molecular function associations from curated gene annotations
Measurement: association by literature curation

Genes (10):
GPR31 FFAR1 S1PR2 LPAR4 SPHK2 LPAR1 GPR6 SPHK1 LPAR6 S1PR1

Set: bioactive lipid receptor activity
Combining with a bioactive lipid and transmitting the signal across the membrane by activating an associated G-protein; promotes the exchange of GDP for GTP on the alpha subunit of a heterotrimeric G-protein complex. A bioactive lipid is a lipid for which changes in lipid levels result in functional consequences in a variety of cellular processes. (Gene Ontology, GO_0045125)
Link: http://amigo.geneontology.org/amigo/term/GO:0045125
